microRNA set: negative regulation of protein kinase C signaling (GO:0090038)
Species: Mus musculus
Database: miEAA, GO Annotations indirect mature

microRNAs (26):
- mmu-miR-124-3p
- mmu-miR-15a-5p
- mmu-miR-17-5p
- mmu-miR-181a-5p
- mmu-miR-181b-5p
- mmu-miR-181c-5p
- mmu-miR-181d-5p
- mmu-miR-1903
- mmu-miR-219a-5p
- mmu-miR-3097-5p
- mmu-miR-329-3p
- mmu-miR-340-5p
- mmu-miR-342-3p
- mmu-miR-362-3p
- mmu-miR-377-3p
- mmu-miR-409-5p
- mmu-miR-466d-5p
- mmu-miR-466f-3p
- mmu-miR-466i-3p
- mmu-miR-466i-5p
- mmu-miR-466k
- mmu-miR-466l-5p
- mmu-miR-466m-3p
- mmu-miR-466o-3p
- mmu-miR-5123
- mmu-miR-7b-5p
